MAFA (MAF bZIP transcription factor A)
Homo sapiens, RegNetwork

Targets (7):
- INS (insulin)
- MAF (MAF bZIP transcription factor)
- MAPK1 (mitogen-activated protein kinase 1)
- MAPK14 (mitogen-activated protein kinase 14)
- NEUROD1 (neuronal differentiation 1)
- PC (pyruvate carboxylase)
- PDX1 (pancreatic and duodenal homeobox 1)
